Relations of Homo sapiens TGFB2 in curated interaction databases, through Pathway Commons

TGFB2 interacts with ACTC1 (BioGRID) [PMID 30890647]; APP (BIND/IntAct/BioGRID/HPRD) [PMID 2119582, 12867422, 25241761]; BMP2 (IntAct/BioGRID/HPRD) [PMID 9493905, 25241761]; CCN2 (HPRD) [PMID 10457363]; CEBPA (BioGRID) [PMID 18239623]; CUL9 (BioGRID) [PMID 31343991]; DCN (BioGRID) [PMID 9675033]; EFEMP1 (BioGRID) [PMID 27777122]; ENG (HPRD) [PMID 12015308]; FBXO6 (BioGRID) [PMID 32409323]; FMOD (HPRD) [PMID 8093006]; LTBP3 (HPRD) [PMID 12062452]; LY6H (BioGRID) [PMID 33961781]; PZP (BioGRID/HPRD) [PMID 7513640]; TGFB1 (BioGRID/HPRD) [PMID 11157754, 27684187, 33961781]; TGFB3 (HPRD) [PMID 11157754]; TGFBR1 (DIP/HPRD) [PMID 7608141, 10187774, 11157754]; TGFBR2 (BioGRID/HPRD) [PMID 8106553, 11157754, 12729750]; TGFBR3 (BIND/DIP/HPRD) [PMID 7852346, 8041735, 8106553, 9312157, 9557941, 10519421 and 2 more]; TGOLN2 (BioGRID) [PMID 35696571]; TXNRD2 (HPRD) [PMID 15247411]; UNG (IntAct) [PMID 32814053]; VASN (BioGRID) [PMID 15247411]; VTN (BioGRID/HPRD) [PMID 11796824].